HP_INCREASED_TOTAL_MONOCYTE_COUNT
Homo sapiens, MSigDB 2026.2.Hs, Human Phenotype Ontology

Increased total monocyte count. Abnormal increase of absolute number of monocytes in the blood, per microlitre, compared to a reference range for a given sex and age-group. [https://orcid.org/0000-0002-0736-9199]

Exact source: HP:0012311

Members (18):
ARPC5 CLPB COPZ1 DDX41 ELANE G6PC3 GFI1 IKBKB NRAS OTULIN PIK3CD SEC61A1 SRP19 SRP68 TAFAZZIN TCIRG1 TMEM63B ZNFX1
